Self-reported herditary/genetic haematological disorder 20002 1451
Homo sapiens, Enrichr library UK Biobank GWAS v1

Set type: genes mapped to variants associated with a trait
Resource: https://www.ukbiobank.ac.uk/tag/gwas/

Genes (14):
GPX6 SLC19A2 H2BC11 NME7 HLA-A H2BC4 SLC17A1 CARMIL1 RREB1 BTN1A1 ZSCAN31 H2BC13 OR2J3 ZNF184
